GO term: meiotic chromosome segregation
Species: Canis lupus familiaris
Database: Gene Ontology annotations
Description: The process in which genetic material, in the form of chromosomes, is organized into specific structures and then physically separated and apportioned to two or more sets during M phase of the meiotic cell cycle.
Identifier: GO:0045132
Parent terms: is a nuclear chromosome segregation; is a meiotic cell cycle process; part of meiotic nuclear division
Child terms with annotated genes: male meiosis chromosome segregation (3); female meiosis chromosome segregation (1); homologous chromosome segregation (35); meiotic chromosome separation (2); meiotic metaphase chromosome alignment (2); meiotic spindle assembly (5)
Aspect: biological process
Evidence codes: IBA biological aspect of ancestor; IEA electronic annotation

Genes annotated directly (2):
- SGO1 (shugoshin 1): involved in, IEA
- NUF2 (NUF2 component of NDC80 kinetochore complex): involved in, IBA; IEA

Further genes annotated to more specific terms (42):
MEIOB, PTTG1, DMC1, FANCD2, MEI4, BAG6, TEX11, RNF212, SYCE1L, SYCE1, ESPL1, KASH5, PTEN, NDC80, KNL1, TEX15, SPATA22, SGO2, CENPC, PSMC3IP, SUN1, TRIP13, TEX12, MEIKIN, MSH5,
SYCE3, MEIOC, HORMAD2, WASHC5, SYCP1, TERB2, RNF212B, IHO1, FBXO47, TERB1, DCAF13, HORMAD1, SYCE2, C1orf146, DDB1, M1AP, C14orf39
